Gene list: PMC7226328 F4
Species: Homo sapiens
Database: Enrichr library PFOCR Pathways 2023
Study: PMC7226328
Set type: genes read from a pathway figure of a published paper
Resource: https://pfocr.wikipathways.org/

Genes (21):
- ANKRD22 (ankyrin repeat domain 22)
- DAXX (death domain associated protein)
- COL18A1 (collagen type XVIII alpha 1 chain)
- ARMCX2 (armadillo repeat containing X-linked 2)
- SFRP4 (secreted frizzled related protein 4)
- GRIA4 (glutamate ionotropic receptor AMPA type subunit 4)
- ESR2 (estrogen receptor 2)
- VEGFA (vascular endothelial growth factor A)
- SMAD3 (SMAD family member 3)
- PPARD (peroxisome proliferator activated receptor delta)
- NPTX1 (neuronal pentraxin 1)
- SMAD2 (SMAD family member 2)
- SRSF3 (serine and arginine rich splicing factor 3)
- NANOG (Nanog homeobox)
- CREBBP (CREB binding lysine acetyltransferase)
- COL13A1 (collagen type XIII alpha 1 chain)
- PCDH11Y (protocadherin 11 Y-linked)
- NRXN1 (neurexin 1)
- CXCL12 (C-X-C motif chemokine ligand 12)
- EP300 (EP300 lysine acetyltransferase)
- AR (androgen receptor)
